positive regulation of protein localization to early endosome
Bos taurus, Gene Ontology annotations

Any process that activates or increases the frequency, rate or extent of protein localization to early endosome.

Identifier: GO:1902966
Synonyms: positive regulation of protein localisation in early endosome; positive regulation of protein localisation to early endosome; positive regulation of protein localization in early endosome; up regulation of protein localisation in early endosome; up regulation of protein localisation to early endosome; up regulation of protein localization in early endosome
Parent terms: is a regulation of protein localization to early endosome; is a positive regulation of protein localization to endosome
Regulates: positively regulates protein localization to early endosome
Aspect: biological process
Evidence codes: IBA biological aspect of ancestor; IEA electronic annotation

Genes annotated directly (6):
- DTX3L (deltex E3 ubiquitin ligase 3L): involved in, IEA
- EZR (ezrin): involved in, IBA
- MSN (moesin): involved in, IBA; IEA
- RDX (radixin): involved in, IBA
- ROCK2 (Rho associated coiled-coil containing protein kinase 2): involved in, IEA
- SORL1 (sortilin related receptor 1): involved in, IEA
